folate transmembrane transport
Sus scrofa, Gene Ontology annotations

The process in which a folic acid, or one of its derivatives (dihydrofolate, tetrahydrofolate, methylene-tetrahydrofolate or methyl-tetrahydrofolate) is transported across a membrane.

Identifier: GO:0098838
Parent terms: is a folic acid transport; is a vitamin transmembrane transport; is a carboxylic acid transmembrane transport
Child terms with annotated genes: folate import across plasma membrane (2)
Aspect: biological process
Evidence codes: IEA electronic annotation

Genes annotated directly (2):
- ABCC5 (ATP binding cassette subfamily C member 5): involved in, IEA
- SLC46A1 (solute carrier family 46 member 1): involved in, IEA

Further genes annotated to more specific terms (1):
- LRP2 (LDL receptor related protein 2)
